Set: cd37
Organism: Homo sapiens
Source: Harmonizome dataset GeneRIF Biological Term Annotations
Set type: biological term
Association: gene-biological term associations from literature-supported statements describing functions of genes
Measurement: association by literature curation
CD37 molecule. The protein encoded by this gene is a member of the transmembrane 4 superfamily, also known as the tetraspanin family. Most of these members are cell-surface proteins that are characterized by the presence of four hydrophobic domains. The proteins mediate signal transduction events that play a role in the regulation of cell development, activation, growth and motility. This encoded protein is a cell surface glycoprotein that is known to complex with integrins and other transmembrane 4 superfamily proteins. It may play a role in T-cell-B-cell interactions. Alternate splicing results in multiple transcript variants encoding different isoforms. [provided by RefSeq, Jul 2008] (NCBI Entrez Gene Database, 951)

Genes (4):
CD37, CLEC7A, IL6, TSPAN32
